Organism: Mus musculus
Source: Alliance of Genome Resources curated wild-type expression
Aspect: anatomical structure

Genes expressed here (1):
- Podxl (podocalyxin-like): (TS27, RNA in situ) PMID:15661640; (TS28, RNA in situ) PMID:15661640

Structure: medial entorhinal cortex
Identifier: EMAPA:35545
Parent terms: part of entorhinal cortex
